# Mesangial Cell Kidney Human

Organism: Homo sapiens
Source: Enrichr library CellMarker 2024
Set type: marker genes of a cell type
Resource: http://bio-bigdata.hrbmu.edu.cn/CellMarker/

Genes (9):
- GATA3 (GATA binding protein 3)
- FN1 (fibronectin 1)
- MYL9 (myosin light chain 9)
- TFPI (tissue factor pathway inhibitor)
- TAGLN (transgelin)
- CCL2 (C-C motif chemokine ligand 2)
- CCN2 (cellular communication network factor 2)
- CD34 (CD34 molecule)
- FHL2 (four and a half LIM domains 2)
